KIAA1024
Homo sapiens, miEAA, NPInter mature

microRNAs (6):
- hsa-miR-1282
- hsa-miR-550a-3p
- hsa-miR-665
- hsa-miR-124-3p
- hsa-miR-506-3p
- hsa-miR-1253
